Phenotype: spina bifida cystica
Species: Mus musculus
Database: Mouse Genome Informatics, Mammalian Phenotype annotations of single-gene genotypes
Description: spinal bifida in which a hernial cyst containing meninges (meningocele), spinal cord (myelocele), or both (myelomeningocele) protrudes through a congenital cleft in the vertebral column; the protruding sac is encased in a layer of skin or a fine membrane that readily ruptures, causing leakage of cerebrospinal fluid and an increased risk of meningeal infection
Identifier: MP:0012547
Synonyms: spina bifida aperta; spina bifida manifesta
Parent terms: is a spina bifida; is a abnormal cyst

Genes whose perturbation gives this phenotype (6):
- Pax3 (paired box 3): Pax3<Sp>/Pax3<Sp>
- Tulp3 (TUB like protein 3): Tulp3<hhkr>/Tulp3<hhkr> PMID:19223390
- Traf4 (TNF receptor associated factor 4): Traf4<tm1Mrio>/Traf4<tm1Mrio> PMID:11943846
- Axd (axial defects): Axd/Axd PMID:21262862
- Grhl3 (grainyhead like transcription factor 3): Grhl3<ct>/Grhl3<ct> PMID:14608380
- Lrp6 (low density lipoprotein receptor-related protein 6): Lrp6<rs>/Lrp6<rs> PMID:15469977
